Relations of Homo sapiens BANF1 in MSigDB transcription factor motif sets, through Pathway Commons

BANF1 has its expression controlled by ELK1; GABPA; GABPB2; MEIS1.